Cardiac muscle contraction
Rattus norvegicus, miEAA, KEGG mature

microRNAs (7):
rno-miR-1-3p, rno-miR-101b-3p, rno-miR-181c-5p, rno-miR-21-5p, rno-miR-293-5p, rno-miR-29c-3p, rno-miR-338-3p
